Wnt protein secretion
Sus scrofa, Gene Ontology annotations

The controlled release of a Wnt protein from a cell.

Identifier: GO:0061355
Parent terms: is a protein secretion; is a signal release
Aspect: biological process
Evidence codes: IBA biological aspect of ancestor

Genes annotated directly (2):
- WLS (Wnt ligand secretion mediator): involved in, IBA
- PORCN (porcupine O-acyltransferase): involved in, IBA
